Organism: Mus musculus
Source: Alliance of Genome Resources disease annotations
Evidence codes: IEA electronic annotation

Associated genes (12):
- Apoh (apolipoprotein H): implicated via orthology, IEA based on APOH (Hsa)
- Ccl5 (C-C motif chemokine ligand 5): marker via orthology, IEA based on CCL5 (Hsa)
- Cd40lg (CD40 ligand): implicated via orthology, IEA based on CD40LG (Hsa)
- Crp (C-reactive protein, pentraxin-related): implicated via orthology, IEA based on CRP (Hsa)
- H2-Aa (histocompatibility 2, class II antigen A, alpha): implicated via orthology, IEA based on HLA-DQA1 (Hsa)
- H2-Ab1 (histocompatibility 2, class II antigen A, beta 1): implicated via orthology, IEA based on HLA-DQB1 (Hsa)
- H2-Eb1 (histocompatibility 2, class II antigen E beta): implicated via orthology, IEA based on HLA-DRB1 (Hsa)
- H2-Eb2 (histocompatibility 2, class II antigen E beta2): implicated via orthology, IEA based on HLA-DRB1 (Hsa)
- Pf4 (platelet factor 4): marker via orthology, IEA based on PF4 (Hsa); IEA based on PF4V1 (Hsa)
- Plat (plasminogen activator, tissue): implicated via orthology, IEA based on PLAT (Hsa)
- Ppbp (pro-platelet basic protein): marker via orthology, IEA based on PPBP (Hsa)
- Proc (protein C): implicated via orthology, IEA based on PROC (Hsa)

Disease: antiphospholipid syndrome
An autoimmune disease that is characterized by recurrent venous or arterial thrombosis and/or fetal losses associated with characteristic elevated levels of antibodies directed against membrane anionic phospholipids (anticardiolipin).
Identifier: DOID:2988
Synonyms: Anti Phospholipid Antibody Syndrome; Antiphospholipid Antibody Syndrome; antiphospholipid antibody syndromes; anti phospholipid syndrome; APS; Hughes syndrome
Parent terms: is a autoimmune disease of cardiovascular system; is a syndrome
